Set: MEIS1B:HOXA9
Species: Homo sapiens
Database: Harmonizome dataset MotifMap Predicted Transcription Factor Targets
Set type: transcription factor
Association: target gene-transcription factor associations predicted using known transcription factor binding site motifs
Measurement: association by computational motif search

Genes (13):
- FZD8 (frizzled class receptor 8)
- PAX9 (paired box 9)
- EFNA5 (ephrin A5)
- CAMK2N1 (calcium/calmodulin dependent protein kinase II inhibitor 1)
- ZBTB18 (zinc finger and BTB domain containing 18)
- SMCHD1 (structural maintenance of chromosomes flexible hinge domain containing 1)
- PRDM8 (PR/SET domain 8)
- HAS2-AS1 (HAS2 antisense RNA 1)
- NKTR (natural killer cell triggering receptor)
- TTC12 (tetratricopeptide repeat domain 12)
- HOXB-AS3 (HOXB cluster antisense RNA 3)
- TFAP2A (transcription factor AP-2 alpha)
- SGK3 (serum/glucocorticoid regulated kinase family member 3)
